# negative regulation of dermatome development (GO:0061185)

Organism: Homo sapiens
Source: miEAA, GO Annotations indirect mature

microRNAs (2):
hsa-miR-218-5p hsa-miR-29a-3p
